Organism: Drosophila melanogaster
Source: FlyEnrichr library GO Biological Process GeneRIF Predicted zscore
Set type: genes predicted for the term from their co-expression with genes already linked to it

Genes (85):
ogre, hh, so, pyr, Ank2, Egfr, sas, wnd, vn, baz, eyg, Dad, Ten-a, Dys, Dll, ec, hth, elB, Fas3, TBPH, stops, esn, bchs, bowl, gl,
dlg1, tara, Cirl, EcR, dally, Cip4, grh, vari, CarT, hid, fz2, sgg, sick, ft, Blimp-1, Pkn, Toll-7, PlexB, Nrx-IV, rdgB, fng, crb, hbs, app, pan,
Nrg, pyd, drl, sinu, ab, ths, emc, ed, sdt, grn, AGO1, Psi, rg, Cad96Ca, B-H1, wit, sano, mirr, Rbfox1, 18w, sd, noc, dve, Sema2b, norpA,
Eip75B, bun, mbl, rols, Gli, stum, ps, Inx2, fj, heph

Gene list: positive regulation of synaptic growth at neuromuscular junction (GO:0045887)
